Phenotype: cardiac atrium morphogenesis
Species: Danio rerio
Database: ZFIN single-gene phenotypes, by affected structure or process
Description: The process in which the cardiac atrium is generated and organized. A cardiac atrium receives blood from a vein and pumps it to a cardiac ventricle.
Identifier: GO:0003209
Parent terms: is a cardiac chamber morphogenesis; part of cardiac atrium development
Aspect: biological process

Genes whose perturbation gives this phenotype (1):
- meis2b (Meis homeobox 2b): (decreased process quality) meis2b<s988/s988> ZDB-PUB-180516-9; (decreased process quality) meis2b<s988/s988>; s974Tg ZDB-PUB-180516-9
